Organism: Homo sapiens
Source: Enrichr library ARCHS4 TFs Coexp
Set type: genes whose expression correlates most with the named gene across public RNA-seq samples
Resource: http://amp.pharm.mssm.edu/archs4

Genes (299):
ACTN1, ACTN4, ADISSP, ADRM1, AIP, AKT1S1, ALYREF, ANXA11, AP1S1, AP2M1, AP2S1, ARF5, ARHGDIA, ARHGDIB, ARL6IP4, ARPC1B, ARPC2, ARPC4, ATAD3A, ATP6V0C, AURKAIP1, BABAM1, BAX, BOP1, BSG,
BST2, C11orf68, CALHM2, CALR, CAPN1, CAPN2, CAPNS1, CAPZB, CAVIN1, CAVIN3, CCDC124, CCDC85B, CCND1, CD151, CDC37, CENPB, CHTF8, CLIC1, CLPTM1, CLTA, CLTB, COPE, CORO1B, COTL1, CRTAP,
CTDNEP1, CYBA, CYC1, DAP, DAPK3, DCAF15, DDA1, DDX54, DNASE1L1, DOHH, DOK1, DPP7, DUS3L, DVL1, EEF1D, EHD2, EIF3G, EIF4H, EIF5A, EIF6, ELK1, ELOVL1, EMD, EMP3, EPHA2,
ERF, EVA1B, FADD, FAM174C, FAM50A, FASTK, FBXW5, FKBP1A, FLII, FLNA, FOSL1, FOXD1, FPGS, GADD45GIP1, GALNT2, GANAB, GAS2L1, GET3, GIPC1, GNAI2, GNB2, GPS1, GPX1, GPX4, GRINA,
GSTO1, GUK1, HGS, HM13, HMG20B, HMGA1, HOMER3, HPCAL1, HSF1, IFRD2, IKBKG, IRAK1, IRF2BP1, ISOC2, ITGA3, ITGA5, ITGB5, JOSD2, JTB, KCNN4, KEAP1, KLF16, LASP1, LGALS1, LMAN2,
LMF2, LMNA, LMNB2, LOXL1, LOXL2, LRFN4, LY6E, MAF1, MAP2K2, MAP7D1, MAPKAPK3, MBOAT7, METTL26, MGAT1, MOGS, MPG, MRPL12, MRPL28, MRPL38, MRPL4, MRPL41, MRPS34, MTA2, MTCH1, MVP,
MYDGF, MYH9, MYO1C, MYOF, MZT2B, NACC1, NCLN, NELFB, NENF, NIBAN2, NME2, NOC2L, NR1H2, NT5E, NUCB1, NUDC, OAZ1, OGFR, P4HB, PAF1, PDLIM7, PES1, PFKP, PFN1, PHLDA2,
PIN1, PKM, PKN1, PLIN3, PLOD1, PLOD3, PLP2, PNPLA6, POLD2, POLR2E, PPIB, PPP1CA, PPP1R14B, PPP4C, PPP6R1, PRELID1, PRKCSH, PRMT1, PSMB10, PSMC3, PSMD2, PSMD3, PTBP1, PTGES2, PTPA,
PXN, PYGB, RAB1B, RAB35, RAB5C, RAD23A, RALY, RAVER1, RBM42, RELA, RER1, RHOC, RHOT2, RIC8A, RIN1, RNF126, RNF167, RNH1, RP11-343C2.11, RPL8, RPS6KA4, RPUSD1, RRAS, S100A4, SART1,
SCAF1, SCAND1, SCARF2, SCYL1, SDF4, SEC61A1, SENP3, SEPTIN9, SF3B4, SH3BGRL3, SH3BP5L, SH3KBP1, SHARPIN, SHC1, SHKBP1, SLC10A3, SLC16A3, SLC2A4RG, SLC35B2, SLC39A13, SLC4A2, SLC52A2, SLC75A1, SMTN, SNRPA,
SNRPB, SNX17, SNX8, SRSF9, SSNA1, STUB1, STX10, STX5, SUMO3, SUPT5H, SYDE1, SZRD1, TAGLN2, TALDO1, TBC1D2, TFE3, TFPT, TGFB1, TMED9, TMEM109, TMEM250, TMUB1, TNFRSF12A, TNFRSF1A, TOMM40,
TPD52L2, TRAF7, TRAPPC1, TRMT61A, TSPAN17, TSPAN4, TSPO, TSSC4, TUBB6, TWF2, U2AF2, UBE2M, UBE2S, UBTD1, URM1, USP5, VARS1, VCP, VEGFC, WDR1, WDR46, YKT6, ZNF787, ZYX

Gene set: DRAP1 human tf ARCHS4 coexpression
